GO term: negative regulation of protein transport
Species: Macaca mulatta
Database: Gene Ontology annotations
Description: Any process that stops, prevents, or reduces the frequency, rate or extent of the directed movement of a protein into, out of or within a cell, or between cells, by means of some agent such as a transporter or pore.
Identifier: GO:0051224
Synonyms: down regulation of protein transport; down-regulation of protein transport; downregulation of protein transport
Parent terms: is a negative regulation of transport; is a regulation of protein transport; is a negative regulation of protein localization; is a negative regulation of establishment of protein localization
Regulates: negatively regulates protein transport
Child terms with annotated genes: negative regulation of Golgi to plasma membrane protein transport (5); negative regulation of protein secretion (33); negative regulation of intracellular protein transport (15); negative regulation of retrograde protein transport, ER to cytosol (9)
Aspect: biological process
Evidence codes: IEA electronic annotation

Genes annotated directly (2):
- SNX12 (sorting nexin 12): involved in, IEA
- SNX3 (sorting nexin 3): involved in, IEA

Further genes annotated to more specific terms (62):
- CCN3 (cellular communication network factor 3)
- DERL3 (derlin 3)
- CD200 (CD200 molecule)
- NFKBIA (NFKB inhibitor alpha)
- RAB11FIP5 (RAB11 family interacting protein 5)
- YOD1 (YOD1 deubiquitinase)
- PARK7 (Parkinsonism associated deglycase)
- PKDCC (protein kinase domain containing, cytoplasmic)
- ADTRP (androgen dependent TFPI regulating protein)
- CHGA (chromogranin A)
- ADRA2A (adrenoceptor alpha 2A)
- SVIP (small VCP interacting protein)
- UBE2G2 (ubiquitin conjugating enzyme E2 G2)
- YWHAB (tyrosine 3-monooxygenase/tryptophan 5-monooxygenase activation protein beta)
- FERMT1 (FERM domain containing kindlin 1)
- RAB23 (RAB23, member RAS oncogene family)
- NR1H3 (nuclear receptor subfamily 1 group H member 3)
- SRRM3 (serine/arginine repetitive matrix 3)
- DRD3 (dopamine receptor D3)
- KCNB1 (potassium voltage-gated channel subfamily B member 1)
- CD36 (CD36 molecule)
- APOE (apolipoprotein E)
- KLF7 (KLF transcription factor 7)
- DERL2 (derlin 2)
- IRS1 (insulin receptor substrate 1)
- HMGCR (3-hydroxy-3-methylglutaryl-CoA reductase)
- RHBDF2 (rhomboid 5 homolog 2)
- A0A5F8AN00
- RAB11FIP1 (RAB11 family interacting protein 1)
- F2R (coagulation factor II thrombin receptor)
- BARD1 (BRCA1 associated RING domain 1)
- APOD (apolipoprotein D)
- PDE1C (phosphodiesterase 1C)
- DPH3 (diphthamide biosynthesis 3)
- FAM3D (FAM3 metabolism regulating signaling molecule D)
- RHBDF1 (rhomboid 5 homolog 1)
- LYPLAL1 (lysophospholipase like 1)
- OS9 (OS9 endoplasmic reticulum lectin)
- RANGAP1 (Ran GTPase activating protein 1)
- ERLEC1 (endoplasmic reticulum lectin 1)
- SIRT4 (sirtuin 4)
- OPRM1 (opioid receptor mu 1)
- UFM1 (ubiquitin fold modifier 1)
- FRMD4A (FERM domain containing 4A)
- CHP1 (calcineurin like EF-hand protein 1)
- MDFIC (MyoD family inhibitor domain containing)
- SERGEF (secretion regulating guanine nucleotide exchange factor)
- YWHAE (tyrosine 3-monooxygenase/tryptophan 5-monooxygenase activation protein epsilon)
- FAM76B (family with sequence similarity 76 member B)
- GNAZ (G protein subunit alpha z)
- GNAO1 (G protein subunit alpha o1)
- INS (insulin)
- CSK (C-terminal Src kinase)
- SP100 (SP100 nuclear antigen)
- REST (RE1 silencing transcription factor)
- UBAC2 (UBA domain containing 2)
- RAB11FIP3 (RAB11 family interacting protein 3)
- DRD2 (dopamine receptor D2)
- DRD4 (dopamine receptor D4)
- UBE2J1 (ubiquitin conjugating enzyme E2 J1)
- RSAD2 (radical S-adenosyl methionine domain containing 2)
- LYPLA1 (lysophospholipase 1)
